46 XX gonadal dysgenesis
Xenopus tropicalis, Alliance of Genome Resources disease annotations

A gonadal dysgenesis that is characterized by the lack of functional ovaries to induce puberty in an otherwise 46,XX female.

Identifier: DOID:14450
Synonyms: Gonadal Dysgenesis, XX Type; Ovarian Dysgenesis; Pure Gonadal Dysgenesis, 46,XX; XXGD; XX Gonadal Dysgenesis
Parent terms: is a gonadal dysgenesis; is a 46, XX Disorders of Sex Development; is a Primary Ovarian Failure
Child terms with annotated genes: ovarian dysgenesis 9 (1); ovarian dysgenesis 10 (1); ovarian dysgenesis 2 (1); ovarian dysgenesis 3 (1); ovarian dysgenesis 4 (1); ovarian dysgenesis 6 (1); ovarian dysgenesis 7 (1); ovarian dysgenesis 8 (1); 46,XX sex reversal 2 (1)
Evidence codes: IEA electronic annotation

Associated genes (3):
- fancl (FA complementation group L): implicated via orthology, IEA based on Fancl (Mmu)
- hrob (homologous recombination factor with OB-fold): implicated via orthology, IEA based on HROB (Hsa)
- nup107 (nucleoporin 107kDa): implicated via orthology, IEA based on Nup107 (Dme)

Further genes annotated to more specific terms (8):
spidr, zswim7, sox9, bmp15, mrps22, esr2, mcm9, psmc3ip
